testicular lymphoma
Danio rerio, Alliance of Genome Resources disease annotations

Identifier: DOID:12253
Synonyms: lymphoma of the testis; malignant lymphoma of testis
Parent terms: is a lymphoma; is a testicular cancer
Evidence codes: IEA electronic annotation

Associated genes (1):
- myd88 (MYD88 innate immune signal transduction adaptor): implicated via orthology, IEA based on MYD88 (Hsa)
